Organism: Candida albicans SC5314
Source: Gene Ontology annotations
Aspect: biological process
Evidence codes: IEA electronic annotation

Genes annotated directly: acts upstream of or within, IEA (6):
- IME2 (protein kinase)
- NTH1 (alpha,alpha-trehalase NTH1)
- CMD1 (calmodulin)
- PHHB (4a-hydroxytetrahydrobiopterin dehydratase)
- SSO2 (syntaxin)
- TPS1 (alpha,alpha-trehalose-phosphate synthase (UDP-forming) TPS1)

Further genes annotated to more specific terms (11):
CAALFM_C113690CA, CDC10, PGA4, VPS27, CAALFM_C406650WA, SEC14, SEC8, CDA2, VPS34, HSE1, VPS17

GO term: ascospore formation
The process in which cells that are products of meiosis acquire the specialized features of ascospores. Ascospores are generally found in clusters of four or eight spores within a single mother cell, the ascus, and are characteristic of the ascomycete fungi (phylum Ascomycota).
Identifier: GO:0030437
Synonyms: ascospore biosynthesis
Parent terms: is a reproductive process in single-celled organism; is a sexual sporulation resulting in formation of a cellular spore; is a cell development; is a meiotic cell cycle process
Child terms with annotated genes: ascospore-type prospore assembly (12); ascospore wall biogenesis (2)
